Organism: Xenopus laevis
Source: Alliance of Genome Resources disease annotations
Evidence codes: IEA electronic annotation

Associated genes (1):
- opn1lw.L (opsin 1 (cone pigments), long-wave-sensitive L homeolog): implicated via orthology, IEA based on OPN1LW (Hsa)

Disease: red color blindness
Identifier: DOID:13910
Synonyms: CBP; partial colorblindness, protan series; protan defect; protanopia
Parent terms: is a color blindness
